Organism: Drosophila melanogaster
Source: Gene Ontology annotations
Aspect: biological process
Evidence codes: IBA biological aspect of ancestor; IMP mutant phenotype

Genes annotated directly (4):
- BckdhB (Branched chain keto acid dehydrogenase E1 subunit beta): involved in, IBA
- endos (endosulfine): involved in, IMP PMID:14738879
- gig (gigas): involved in, IMP PMID:12172555
- Tsc1 (Tsc1): involved in, IMP PMID:12172555

Further genes annotated to more specific terms (15):
- mir-305 (mir-305 stem loop)
- shi (shibire)
- mTor (mechanistic Target of rapamycin)
- SLC5A11 (Sodium/solute co-transporter-like 5A11)
- Myc (Myc)
- CG11596 (uncharacterized protein)
- Sh (Shaker)
- Gr5a (Gustatory receptor 5a)
- Ih (I[[h]] channel)
- Ir56d (Ionotropic receptor 56d)
- Mob4 (MOB kinase activator 4)
- Ggamma1 (G protein gamma subunit 1)
- Gr64a (Gustatory receptor 64a)
- Gr64d (Gustatory receptor 64d)
- sug (sugarbabe)

GO term: response to nutrient
Any process that results in a change in state or activity of a cell or an organism (in terms of movement, secretion, enzyme production, gene expression, etc.) as a result of a nutrient stimulus.
Identifier: GO:0007584
Synonyms: response to nutrients
Parent terms: is a response to nutrient levels; is a response to chemical
Child terms with annotated genes: cellular response to nutrient (6); behavioral response to nutrient (9)
